Organism: Drosophila melanogaster
Source: FlyEnrichr library GO Biological Process GeneRIF
Set type: genes linked to the term through PubMed papers that mention both

Genes (17):
Ubx Abd-B hh LanB1 Col4a1 org-1 abd-A Fas3 tup pnr Hand Tl svp rhea Mmp1 pnt Mmp2

Gene set: embryonic heart tube morphogenesis (GO:0003143)
